Organism: Arabidopsis thaliana
Source: AGRIS AtRegNet

Confirmed direct targets, PMID 25533953 (6):
C4H IRX3 IRX6 PGSIP1 PHB REV

Transcription factor: DREB26 (AT1G21910)
